Organism: Mus musculus
Source: Gene Ontology annotations
Aspect: biological process
Evidence codes: IEA electronic annotation; ISO sequence orthology

Genes annotated directly (1):
- Cyba (cytochrome b-245, alpha polypeptide): involved in, ISO; IEA

GO term: negative regulation of glomerular filtration by angiotensin
The process in which angiotensin directly decreases the rate of glomerular filtration in the kidney. Glomerular filtration is the process whereby blood is filtered by the glomerulus into the renal tubule.
Identifier: GO:0003106
Parent terms: is a negative regulation of renal output by angiotensin; part of negative regulation of glomerular filtration
